# acid sphingomyelin phosphodiesterase activity

Organism: Sus scrofa
Source: Gene Ontology annotations
Aspect: molecular function
Evidence codes: IBA biological aspect of ancestor; IEA electronic annotation

Catalysis of the reaction: H2O + sphingomyelin = ceramide + choline phosphate + H+ in an acidic environment.

Genes annotated directly (1):
- SMPD1 (sphingomyelin phosphodiesterase 1): enables, IBA; IEA

Identifier: GO:0061750
Synonyms: acid sphingomyelinase
Parent terms: is a sphingomyelin phosphodiesterase activity
